Organism: Homo sapiens
Source: Enrichr library GO Biological Process 2026
Set type: genes annotated to a Gene Ontology biological process
Resource: http://www.geneontology.org/

Genes (14):
SCN1B, CTSS, STAC, LRRC55, LRRC26, STAC2, LRRC38, EDN1, EDNRA, LRRC52, STAC3, ATPSCKMT, FGF13, CASQ1

Gene set: Positive Regulation of Cation Channel Activity (GO:2001259)
